Organism: Homo sapiens
Source: Harmonizome dataset HMDB Metabolites of Enzymes
Set type: metabolite
Association: protein-metabolite associations by manual literature curation
Measurement: association by literature curation

Genes (34):
- APOA1 (apolipoprotein A1)
- APOA4 (apolipoprotein A4)
- APOA5 (apolipoprotein A5)
- APOB (apolipoprotein B)
- APOC3 (apolipoprotein C3)
- APOE (apolipoprotein E)
- CD36 (CD36 molecule (CD36 blood group))
- CEL (carboxyl ester lipase)
- CES1 (carboxylesterase 1)
- CETP (cholesteryl ester transfer protein)
- CPT1A (carnitine palmitoyltransferase 1A)
- CPT1B (carnitine palmitoyltransferase 1B)
- CPT2 (carnitine palmitoyltransferase 2)
- DGAT1 (diacylglycerol O-acyltransferase 1)
- DGAT2 (diacylglycerol O-acyltransferase 2)
- LIPA (lipase A, lysosomal acid type)
- LIPC (lipase C, hepatic type)
- LIPE (lipase E, hormone sensitive type)
- LIPF (lipase F, gastric type)
- LIPG (lipase G, endothelial type)
- LPL (lipoprotein lipase)
- MGLL (monoglyceride lipase)
- MOGAT1 (monoacylglycerol O-acyltransferase 1)
- MOGAT2 (monoacylglycerol O-acyltransferase 2)
- MOGAT3 (monoacylglycerol O-acyltransferase 3)
- MTTP (microsomal triglyceride transfer protein)
- P4HB (prolyl 4-hydroxylase subunit beta)
- PLB1 (phospholipase B1)
- PNLIP (pancreatic lipase)
- PNLIPRP1 (pancreatic lipase related protein 1)
- PNLIPRP2 (pancreatic lipase related protein 2 (gene/pseudogene))
- PNPLA3 (patatin like domain 3, 1-acylglycerol-3-phosphate O-acyltransferase)
- PNPLA4 (patatin like domain 4, phospholipase and triacylglycerol lipase)
- SLC27A1 (solute carrier family 27 member 1)

Gene list: TG(22:1(13Z)/20:4(8Z,11Z,14Z,17Z)/18:2(9Z,12Z))
Link: http://www.hmdb.ca/metabolites/HMDB51835
